Organism: Mus musculus
Source: Alliance of Genome Resources disease annotations
Evidence codes: IEA electronic annotation

Associated genes (1):
- Cit (citron): implicated via orthology, IEA based on CIT (Hsa)

Disease: primary autosomal recessive microcephaly 17
A primary autosomal recessive microcephaly that has material basis in homozygous or compound heterozygous mutation in the CIT gene on chromosome 12q24.
Identifier: DOID:0070288
Synonyms: CIT-RELATED CONDITION; MCPH17
Parent terms: is a autosomal recessive primary microcephaly
